Organism: Mus musculus
Source: miEAA, miRPathDB GO Biological process mature

microRNAs (1):
- mmu-miR-2861

microRNA set: regulation of striated muscle contraction
